Organism: Mus musculus
Source: miEAA, GO Annotations indirect mature

microRNAs (4):
mmu-miR-299a-3p, mmu-miR-200c-3p, mmu-miR-411-5p, mmu-miR-770-3p

microRNA set: short-term synaptic potentiation (GO:1990926)
